Relations of Homo sapiens EIF3E in MSigDB transcription factor motif sets, through Pathway Commons

EIF3E has its expression controlled by FOXO4; MYC; SPI1.